Factor: NR4A1 (nuclear receptor subfamily 4 group A member 1) (part 4 of 4)
Species: Homo sapiens
Database: GTRD 20.06
Method: at least one ChIP-seq meta-cluster of the factor in the promoter, -1000 to +100 bp from the transcription start site

Bound genes, continued:
CALCOCO2, AKTIP, CRISPLD1, FSCN3, MON1A, MIR141, DNAJC3, ENSG00000231840, METTL18, DENND5B-AS1, ENSG00000214533, UBA2, MREG, AC090409.1, LOC124904631, SERPINB8, TNFRSF1A, VSIG10L, ENSG00000120709, ZNF646, NFATC2IP, WWOX-AS1, PDCD2L, LYPD5, AP000757.2,
GSTP1, DHX29, PRPF8, CEP89, PALLD, NKAP, PLA2G12A, GORASP2, AC048341.2, TIPE1, TAT-AS1, PET100, NOP2, HGD, SNX20, LCOR, C5orf24, RPAP3, AC015802.5, PELP1-DT, TNIP3, MGST2, SHCBP1, PUM3, GPR158-AS1,
CSNK1A1, LINC01144, CARF, ARRDC1, DAP-DT, ENSG00000252139, OGA, CISH, HDAC11, LOC100130612, RNU6-169P, H4C13, TTLL13, ENSG00000278863, PLXND1, TMC8, TPX2, PANK1, CES2, TMCO6, AKIRIN1, NAA40, PTPN23-DT, EIF4A2, ENGASE,
AGO3, EEF1A1P23, HDAC4-AS1, GNPAT, CCDC121, PGM2L1, METTL3, AP001107.5, EFL1, FMNL3, KLHL21, UBE2E2-DT, CCDC174, AL355303.1, YPEL3, DCXR, EFHC1, MFSD6, TMEM41A, ENSG00000271991, ZBTB20, ENSG00000279164, CFAP43, LOC105375972, MRC2,
LAMTOR2, GABARAPL3, TEX10, CENPT, ENSG00000261202, ACACA, NDUFA9, MPZ, UBE2T, ENSG00000260173, LOC100129923, SHF, MSMP, FAM89A, SLC60A2-DT, MAP7-AS1, MAP1S, XRN1, SLC50A1, ZDHHC4, STARD7, VPS13C, CD300LF, SCIRT, AC105020.6,
SLC35B4, MIR4659B, TUFM, ENSG00000237193, CCSER2, HIPK1, AL021578.1, UBXN8, ZFP90, NDUFB5, ENSG00000271380, ATP5MC1, IGKV2D-30, EME2, DOCK2, KIF2C, EBPL, TSNAX-DISC1, HDAC9, AC135782.3, EEPD1, SHQ1, ATP5MJ, MAP3K14, EIF3F,
RPL7P25, NAPA, CSTPP1, KCTD18, TSPAN8, ENSG00000260735, GOT1-DT, RHCE, CREBZF, ENSG00000271741, SIRPB2, YIF1B, POLG, ZNF33A, POLR1HASP, BLOC1S5-TXNDC5, ANK1, PPP6R1, SESN1, GLYCTK, C19orf48P, BAZ1A, SPAG4, TIMMDC1, LINC01960,
ORMDL1, INTS5, RHOJ, BRI3, TSPAN32, MT1G, PFAS, FBXL6, MIR7-3HG, STX5-DT, ENSG00000266950, IRF2BP2, UBAC1, RNY3P11, RNF11, RHOH, ZW10, ACSM3, CCDC175, TMEM134, CCNG1, TICRR, DRC3, ATP6V1D, PSMG1,
TRMT1, MIR3142HG, SPATA13-AS1, RN7SL200P, STRN, DNAJC18, SPTLC1, TRAPPC6B, ENSG00000272752, LINC02608, ATL3, NBEAL1, HSPA5, HSPBAP1, PNISR, SEC24A, TEDC1, DPEP2, SLC30A9, PC, TCERG1, JMJD6, SUPV3L1, ENSG00000271483, ZNF92,
STIMATE-MUSTN1, YAE1-DT, TM9SF3, ENSG00000267002, ANKIB1, SMPDL3B, DAZAP1, LGALS3BP, ZNF292, B4GAT1-DT, TAF11, CYP20A1, PRKAB2, OTOP2, ANKRD54, ZNF627, RAB11FIP1, ZGPAT, RBM23, AC064836.3, FNTB, FUBP1, ACTR1B, CREB3, B4GALT3,
TMC6, MYL12-AS1, RPP25L, SFXN5, ZFPL1, CRAMP1, ELN-AS1, BICD2, PACSIN2, AIMP1, MIR7-3, UFSP2, ENSG00000258017, ZC3HC1, TUBE1, ENSG00000249406, RMP24, TRIM26, STXBP4, METTL9, ZNF251, CAMK2N1, ENSG00000272556, CCDC88A, AREL1,
LOC124904795, SEMA6A, TTC4, ABHD12, MAP3K1, APEH, GRN, TOPBP1, MAP3K4-AS1, ELOC, PRR7, LTBP1, NDST2, AFMID, SLC26A2, ENSG00000225760, IFNAR2, ZBED4, CDK6, TRIR, ANKRD49, ENSG00000261242, MALAT1, AC009229.3, NEURL2,
KIN, NSG2, ENSG00000213036, PGBD4, GSS, ACOT2, AC005523.1, LOC124903629, ZNF133, C2orf42, ENSG00000253695, VPS53, KIAA1328, AL117378.2, Metazoa_SRP, ADD1, ZNF638, AHCYL2, AL645941.3, COPS4, TMBIM6, HDAC7, TRGV1, LINC02985, CD48,
MOV10L1, CCDC7, RRP1B, MIS18BP1, FCF1, PLD4, ACTR6, GOPC, NLRP7, COG3, ARAF, ENSG00000176659, NIFK-AS1, CCAR2, DDX46, RBM25, CLNK, SNHG4, DDX18, CD84, SUSD1, AL354836.1, BCDIN3D-AS1, NTN4, IL6R,
HBP1, CEP250, SNX5, CYP1B1, AC079015.1, NSMCE1, IDH3B, RRM2B, CHMP5, TSR3, ATP6V1G2, ENSG00000228347, NR2C1, LINC01262, ZNF565, DISP2, FAHD1, DMKN, COXFA4L3, XPNPEP1, DLGAP4, LIAS, SIGLEC6, EXOSC9, GNAQ,
KCNIP1, TSACC, NCF4, MDM4, TMEM30CP, M1AP, ZKSCAN2, ZNF587, ENSG00000264300, CYP4V2, ENSG00000254732, NPM1, ENSG00000269533, AC008438.2, MAP2K5-DT, PUM2, H2BC6, CDH23, THOC1, ENSG00000156273, ENSG00000273155, HMGB1, ENSG00000279114, BDNF, KBTBD4,
BMS1P4, NOL6, GBA2, ORMDL3, AC135178.4, CSKMT, PPM1N, NDC80, PDS5A, MYO9B, AC009495.3, TOMM70, MOSPD3, ACTRT3, NOL11, DHRS9, STOML2, AL135910.1, SLC52A2, EIF1AD, OGFOD2, NCAPH2, CALM1, RASGEF1C, ENSG00000258957,
GADD45B, TCF3, RARS2, LURAP1L-AS1, VMAC, ENSG00000203761, CAPG, HIKESHI, FYCO1, LETM2, STAG1-DT, ETV5, PKM, MARS1, ATF6-DT, LRIG1, ZBED11, MNAT1, TMEM209, LINC02848, DNAJC24, RPL3, ARF6, DCUN1D4, TBC1D24,
KEAP1, AC073896.4, BRWD3, CDKN2A, NPNT, GTF2H3, IFI16, STARD3NL, RPL13A, PTEN, UBE2G2, OTUD5, EHMT2, ZNF473, PTDSS2, ANKDD1B, ENSG00000257878, C5orf15, ARHGEF2, IGF1R, ZCCHC8, MIR4513, MRPS22, LRRC37B, FAR2-AS1,
SNRNP48, UBE2H, LOC101928855, AC026124.2, PDE1A, CFLAR-AS1, BMPR2, NOP58, SENCR, SDR39U1, CPB2-AS1, RIMKLB, PYGB, NLRP2, GPR160, PSMD8, ENSG00000233410, ARID3A, ZNF232, LRRC49, AC079305.1, LINC00877, ARLN, AC131934.1, MTF2,
IBA57-DT, ENSG00000251431, MRPL35, MRPL50, FAM187A, MARK2, AARS1, ZNF569, OCRL, RNH1, NPTN, BEGAIN, TIMM50, MTMR2, DDX42, MRPL49, FEM1B, TIMM23, HAUS5, SREBF2, SHPRH, UBE2M, PPA2, GLUD1, ZNF576,
MOGS, NFYC, COX7A2, TMX3, ENSG00000258051, UBE2V1P4, TXNDC11, SRFBP1, INO80B-WBP1, DEFB130C, CCL5, LEMD3, MAD2L1BP, GRAMD4, AC009961.1, ELF1, SCAND1, MPDU1-AS1, ENSG00000259054, SPATA41, SRGAP3, CEACAM21, MARCHF5, AC091820.2, ELOA,
PKD2, FAM78A, PCYT1A, PROSER2-AS1, ZNF692, STIM2, CISD2, ZNF14, GTF2H1, AP001429.1, PCDHA8, AL353771.1, RRN3P1, STOML1, OSCAR, TWSG1-DT, ASF1B, LINC03023, DCLRE1B, STARD3, B4GALT5, MIMS1, RRP9, AL359878.1, ADGRL1,
NOL7, ENSG00000228274, ENSG00000214900, TRBV27, ENSG00000279881, NECAP2, MIR130AHG, BCL2L2, SH3TC2-DT, APBB3, AP1S3, ENSG00000265818, CELF2, VWA5A, G2E3, ENSG00000255300, NUDT16-DT, VPS37C, TGS1, P4HA2, JKAMP, MROH6, CAMTA2, WDR74, DDX43,
LINC01409, ZNF837, TUBB, GBA1, MECR, HEXIM2, TTLL7, ENSG00000235937, DNMBP, ADAM9, NCOA4, SLC35A5, ELOB, AC064807.3, COL16A1, SPAG16, ISCA1, AP3M1, CFAP57, RPS15, KIF17, FAAP20, ZNF143-AS1, ENSG00000280161, FASTKD4,
PHF5A, ZNF391, NCAPD3, FAR1, WDR35, STAU1, MIR145, RAD17, FLJ46284, PDP2, TNNI2, STRIP2, LNX1, CMTR1, ENSG00000228624, ORC5, NUCLEOLIN, LAPTM4A, ZSWIM7, RHEX, LOC127814295, IFITM3, SCAANT1, EMC1-AS1, ABCA17P,
ENSG00000270673, SF1, POLE3, ZNF770, WDHD1, CFAP20DC, SNHG32, PLIN2, ZNF875, FGD6, PRR4, NOL12, DBN1, CASC11, MAPK10, CNDP2, GTF2B, TRIM52, DPH1, FAM229B, PRKACA, ALOX5AP, OPTN, TRMU, AGK,
AP005273.1, GSPT1, PDCL, ATP6V1A, ENSG00000255234, RAD52, MAEA, IFT172, DRAM2, NOP9, TRAPPC10, ENSG00000273015, FOSL2, PPP1CC, ENSG00000279641, ENSG00000267314, H2BC4, ZNF776, TLK1, PRR13, MTPN, WDR82, FPGT-TNNI3K, AC123595.2, TEN1-CDK3,
H4C5, AP3S1, NOD1, ENSG00000270177, RECQL, ELP6, ENSG00000233547, ENSG00000229291, TDG, NDFIP2-AS1, AHCY, TIMELESS, LINC00189, AK2, NARF, ZNF57, ELOVL5, VPS9D1, SPMAP2L, UTP23, LTB4R, ORMDL2, R3HCC1, HIVEP1, CD33,
GNE, SERINC4, RNF167, PIEZO1, CEP295, AC010319.3, ZC3HAV1, DNAJB11, PAK2, CTNNBIP1, TSPOAP1-AS1, FHL3, ZSCAN16, AP003555.1, USP4, SEL1L3, IPO8, DLEU2, AF130359.1, FOXJ3, MIR5696, OSGEPL1-AS1, COX11, SNAPC4, TNIK,
PRKAB1-AS1, IPO11, PPARA, NQO1, RPS6KA5, TBC1D15, SMARCAD1, LILRA2, ENSG00000227492, USP53, RB1CC1, ENSG00000278050, CCNB2, WEE2-AS1, TBP, RLIG1, ILRUN, GPX1, ENSG00000111850, RINL, TUT1, ZNF16, OFD1, DARS1, OSR2,
CIDECP1, HAUS8, CCT8, NUP155, TNFAIP8, LRFN4, ARHGAP11A, UMAD1, ENSG00000282933, TSEN15, YTHDF1, NPAS2, MLST8, ENSG00000281501, KDM3A, RD3, PLSCR4, EFCAB14, AC117498.1, WDR1, THAP11, TKFC, SH2B3, RAD18, KHDRBS1,
FBXL5, APOOL, SNX30-DT, ENSG00000237945, AC010327.5, FAM217B, UBA7, LOC124900398, TCF7L2, LOC101927018, ENSG00000277460, TMEM143, TOR1A, TNS1, ENSG00000226440, RNASEK-C17orf49, ENSG00000226419, TMT1A, ASCC3, ZNF622, KCTD3, FER, INAFM1, ADAP1, AC103952.1,
CAMK2D, CAPN10, AC242426.2, RBFOX2, SNHG25, MAP1LC3B, JPT1, NAA15, ATP5F1D, ENSG00000277577, SPC24, ENSG00000279901, GAN, H2AC15, AC008906.2, ARPC5L, DNAJB13, SF3A1, LINC00339, TRIM28, HNRNPUL1, TANGO2, CEP350, ZNF672, STIP1,
AOAH, CDK1, ENSG00000272721, HJV, ENSG00000276784, RN7SL38P, C2CD2, PTGES3L-AARSD1, BCL6, HIGD2B, AL365436.2, PLEKHA8, DUT, ALG8, LINC02090, LINC02481, ADARB2-AS1, CDIPT, DNAAF3, ANKRD12, BBS4, SLC25A28, ZNF511, AC012368.1, CFAP69,
TSPAN12, MTHFR, KICS2, SNTG2, TMEM179B, TSLIG3B, SLC38A10, PIWIL2, POLG2, ENSG00000282988, PCLO, ENSG00000272662, RFX5-AS1, STX16, C1orf74, CAAP1, METTL14, RAD51-AS1, EPPK1, JADE1, RHOT2, CFH, OXSR1, TOX4, PTP4A1P3,
IL19, AC087289.2, ACAD9, ENSG00000258476, RNVU1-3, CDS2, CCN3, ENSG00000244153, RSPH1-DT, UBQLN4, WBP1, AGBL5, ENSG00000204709, AL132711.1, MARVELD2, GFM1, CSF2RB, CHST15, TFAP2A, INTS4, SMIM24, HCG20, ARMC1, CKS2, SF3A3,
PHF3, RBM33-DT, SLC25A6, ATP6V0D1-DT, AP3S2, ARHGAP15, AC010280.1, LOC107986837, ZCWPW2, SETD4, MSI2, VPS33A, ENSG00000283440, ENSG00000282804, MED15, HABP4, MIA3, TBL3, ANO6, C2orf92, LRRC40, ENSG00000231770, KRTCAP2, IRF8, TENT4A,
DCP2, PHKA2, PCED1B, VPS51, CLCN2, ENSG00000280167, ENSG00000228236, BAALC, TTC19, NUFIP1, ENSG00000196096, ST7-OT4, CHEK1, MRPS7, MIR5708, DZIP3, BTBD10, LINC01703, POMP, PHLDB2, ENSG00000202360, GCSH, SLC9A5, ENSG00000273596, CKAP5,
YAE1, TMEM126A, ENSG00000240875, AL049651.2, GOLT1B, INAVA, TNPO1, AC254633.1, ENSG00000279708, ZNF335, UNC13D, ITPRID2, SMARCA4, BST2, METTL14-DT, PSCA, RPL21, DYNC1I1, C3AR1, ENSG00000250771, MAP3K15, LOC124906382, ENSG00000271430, FNBP4, RXRA,
ZNF354A, C1orf220, CIAO3, AC009133.4, DNASE1L3, TFCP2, ABITRAM, SNORA74C-1, CTSO, PNP, NDUFS7, IER2, DNAJA1, PSMA3-AS1, AL117332.1, GPR137C, EIF5, COMMD10, MCC, EWSR1, DNAAF4, TRAF3IP2-AS1, SERTAD2, LCLAT1, PPP1R37,
TXLNB, ATG9A, TTC23, ESAM-AS1, LOC124901355, FBXO8, PPM1K, ENSG00000273345, GPSM3, RN7SL688P, PUM1, PRANCR, OR4D6, ENSG00000267452, RPS28, GPAT3, ENSG00000234758, CD46P1, CCDC134, HTR1A, PCOLCE-AS1, BRD2, RNF181, PARK7, DIMT1,
NONO, IWS1, GP6, PAX8, FAM117A, ACP2, SYCP2, AC092634.4, PGS1, NAGPA-AS1, ATP1A1, MED20, MATCAP2, CD1C, SLC38A2-AS1, THAP4, LOC105370532, NUCKS1, MAP1A, WDR37, ENSG00000234494, UQCC4, LINC01258, PER2, LYRM1,
ANKRD17-DT, KIF9, PRR3, ENSG00000255568, JADE2, NOC4L, FBXO6, CD86, SIAH2, ENSG00000105793, KPNA5, MYL5, ATAD2, ALG14, TNPO3, HSD17B7P2, ENSG00000259564, UTP3, ZNF398, SPECC1, HMGXB4, SNORA24B, NLK, LARP7, LOC102723305,
HMG20B, ATG16L2, PRPF38A, ENSG00000258082, KMT2A, GON7, BIN2, HTR7P1, TIAM2, TBC1D22A, METTL21A, LINC01623, ENSG00000245768, ZBTB3, CLECL1P, SMIM10L1, CD46, APC, VPS45, MEGF8, POLR2E, ZNF689, MYOM2, ASB8, MISO1,
FDFT1, INPP5K, RAB28, ENSG00000253720, NOM1, ZMYM1, COMMD5, POR, CSF1, BTRC, DNAJC27, ELMO1, AC116036.2, EXOC3L2, LZTR1, PNO1, UBE2E3, KCTD9, LINC02980, CFAP298-TCP10L, LINC01460, PDIK1L, ENSG00000261002, SLC35G2, CDK5RAP3,
ATP6V0CP3, WASH3P, ZNF892, POC5, ENSG00000213204, HACD4, SNX18, MAVS, HHEX, MLKL, ENO1, DSCC1, ZBTB45, CXCR3, H2BC21, ITGA5, NRF1, ZNF808, H1-5, INO80E, SMIM15, CCL4, CEBPZ, TPK1, CLASP1,
ENSG00000280987, SEPTIN9, HCG18, TFPI, RNF170, ENSG00000258457, LINC00304, CD53, HERC4, MIR4505, PPM1K-DT, MMP11, ENSG00000235084, FRAT1, FNDC3A, RCCD1, CTDNEP1, ARHGAP27P1-BPTFP1-KPNA2P3, UBXN6, PPP1CA, SEC62, SLC25A3, POLR3D, LINC00513, GALE,
TUBGCP6, CLIC1, GALNT7, PYROXD2, AP002812.2, AMOTL1, BIN1, THOC6, FMC1-LUC7L2, RORA-AS2, LOC100996437, EMG1, TRA2A, SKIDA1, ANKRD46, RHBDF2, KMO, STIMATE, USP33, ENSG00000249334, AL033384.1, GNB2, FKBP8, NUBP2, C10orf143,
SNORD12B, KPTN, VTI1B, RPS11, ENSG00000253552, MDC1, UBR1, UTP6, AL391069.3, THYN1, ENSG00000228293, ITIH6, CD274, RABL3, PTTG1IP, DMTF1-AS1, DGKQ, TP53, FLVCR1, LSG1, AL353708.3, AC087749.2, AC020922.4, AC015912.3, ENSG00000272677,
KCNC3, LINC02218, ZNF736, AC009126.1, KDSR, LYSMD1, DOP1A, TRAPPC13, RN7SL181P, ENSG00000279430, RNF34, ASB1, TBKBP1, ENSG00000245281, MYH14, ENSG00000267905, KCNQ2, BRCA1, CEBPG, MTHFS, SLC39A10, ITGB2, ENSG00000230929, COMMD1, VXN,
PLAT, BMS1P4-AGAP5, ENSG00000273270, RAB17-DT, ENSG00000263809, TIGD6, TP53I11, ALDH3A2, SLC17A9, ANKHD1, POLR2K, RPS14, ZNF226, IKZF1, RASL11B, CZIB-DT, KAT6A, LOC645967, ZDHHC13, RNF207, METTL26, TMEM91, TTC7B, ENSG00000215790, CCDC97,
SFPQ, RFC5, ACOT8, YTHDC2, UGDH, NAV3, RNU12, NYAP1, SUGT1-DT, AC111170.1, STX7, MACIR, ENSG00000259319, STN1, TUBD1, MTRF1, CNEP1R1, HDAC4, FZD8, NRAV, SEPTIN5, AK6, TP53I3, SPRED1, TARBP2,
IQCH-AS1, TMED9, TOR2A, SRGAP1, ENSG00000204872, MYO3B-AS1, ZKSCAN1, UGDH-AS1, NUP205, DET1, LINC01585, PTCD1, MRE11, SRSF3, ZWILCH, ABCF2, ZC3H4, ENSG00000258674, RNF139-DT, BLOC1S3, OAS1, CYP2E1, EVI2B, ENSG00000260778, GOLGA3,
GTF2E2, FTSJ3, IL18RAP, GSE1, CTDP1-DT, KHNYN, AC069213.1, AC024909.1, ZMIZ1, GRB2, ENSG00000250600, DHX30, NCAM2, RPL7A, FAM135A, ENSG00000225046, ENSG00000277524, ITFG1, MANEA, TYW3, TBC1D2B, AC105935.1, UBAC2, TSPAN13, DTL,
CLK3, AC084346.1, EFHB, ENSG00000254779, TRGV5, ROCK2, PPP3R1, STIM1, MTG2, TMEM102, SNX30, MDP1, FOXK2, CASC3, TAPBPL, FBXO24, ENSG00000259132, USP21, ATP5MG, PRELID1, IMPDH1, TBC1D9B, SENP1, DDOST, DNTTIP1,
DENND1B, BLOC1S6, ATF2, PTGES2-DT, NLRP12, OSCP1, MAML1, SETD9, CLK2, ENSG00000260742, CALR3, GEMIN4, LRWD1, PGD, CTNNA1, RBM15B, DUSP14, DRAP1, TPI1P2, AIF1, CDKL3, MIR4727, UBXN4, KIAA0232, CTSC,
AIDA, GANAB, LOC124906551, SMIM12, COA3, VEGFA, IRGQ, DLD, CLCF1, LRP12, ZNF77, ENSG00000186301, ENSG00000231170, TMPRSS4, LGR4, NGEF, ENSG00000228918, STAT5B, MGAT5, MYCL, GRAMD1A, SNORD45A, AMN1-AS1, ENSG00000273432, UNK,
ETFBKMT, SLFN13, SH2D6, SPTA1, DBNL, PPP6C, LNX1-AS2, TRUB1, ENSG00000255254, RARS1, AC016257.1, UPF2, P4HA3, AC106028.2, IL17RA, IL13RA2, EXOSC6, RPL7L1P8, MYO5C, EFNA3, GEMIN6, ZNF79, LINC01547, GSTZ1, EMC8,
XIST, MTIF3, SASS6, RNU6-1105P, ZWINT, GTPBP6, SNORD104, PITHD1, ENSG00000253182, TOGARAM1, ZNF490, FADD, TNFRSF14, KDR, ALKBH8, DDX39A, ENSG00000227755, LINC01931, TCF25, DOCK10, ATF5, RPL11, MVB12A, ENSG00000279354, OXSM,
SPINT2, UBC, SERP1, CMAHP, ENSG00000188850, ETS2, ENSG00000258539, ENSG00000228327, LYRM2, HSPE1-MOB4, DKK1, URGCP, RPS6KB2, CDK12, FRA10AC1, AC022146.2, AC100778.1, BTD, WDR83, MAP3K5, ENSG00000235422, TGFBR2, LINC02366, SRCAP-AS1, SMARCD2,
SMAD7, DMRTB1, ERVFRD-1, ENSG00000220131, BMAL1, H2BC9, ENSG00000265342, C22orf23, MAP3K11, PSTPIP1, AL109811.4, RSBN1L, FZD1, ENSG00000258924, LOC105369885, LGALS2, PIK3R3, CDC42SE1, ASAP3, CREBL2, LOC100131496, FAM168A, ENSG00000251298, HLA-DMA, ALMS1P1,
PIGO, AKR1A1, HNRNPC, RBM5, H3C10, CCDC18, PPM1L, SLC25A42, RPL37, TMEM161B-DT, PARP4, ENSG00000240454, HISLA, AL358933.1, AIMP2, MTMR9LP, TM7SF3, UMPS, LINC03140, ERCC6L2-AS1, RN7SL357P, NOTCH2P1, LRRC37A5P, FSAF1, LINC01732,
NSMCE4A, IFRD2, KAT2B, PTH2R, TMEM14B-DT, COPS7A, SMG5, TSPAN31, ENSG00000272896, ENSG00000279259, C3orf86P, WARS2-AS1, CSE1L-DT, PARP10, PPIL2, AC005332.1, CCZ1P1, GPBP1, ESRRA, SURF6, TCAIM, SNORD58B, ENSG00000259003, CUEDC1, ZNF691-DT,
LINC02709, CBLN3, GRAMD1C, PAAF1, IMP4, CENPB, MAP3K7, AL157888.1, SH3BP2, NIPSNAP1, NUP188, RTTN, TRAPPC5, PPP1R18, EXOC7, FBXL12, SLC16A1, ENSG00000269590, TMEM223, MED24, LINC01347, TOB2, NEK4, HPS1, ID3,
PMS2CL, AC087362.2, PSMD13, EP300, ENSG00000279602, RMDN3, ENSG00000274259, CCDC127, PYCR3, PAK1, ENSG00000229947, SLC49A4, SEPTIN7P2, USP1, MRPL27, RFX2-AS1, COX5B, ENSG00000255292, PPP2R5B, CCDC93, EDEM2, POLD3, PTPN4, E2F1, APLP2,
WASHC5, SLC25A40, TTC38, DDX19B, ENDOG, ATG4C, YES1, RNA5SP478, MICU1, FBXW9, CSRP1, LINC02846, ENSG00000272525, UNC45A, GASK1A, EIF3A, PKMYT1, AC090772.1, NIBAN2, MAPKBP1, VPS52, DLX4, PIK3R1, ZZEF1, GAD1,
CNOT8, CARD8-AS1, SLC39A13, MRPS23, PARP2, AL357314.1, MCAT, HACL1, JUNB, ENSG00000280426, ATP5MC2, ANKRD16, GMDS-DT, SLC11A2, DDX6, ENSG00000243491, NPHP3-ACAD11, CREB3L2, MAP2K1, IGHMBP2, COL9A2, PRKAA1, ENSG00000249572, NPEPPS, SPRY2,
SMARCAL1, RCC1L, Z98752.4, CHPF2, FBRS, USP43, TP53RK, LOH12CR2, PARP12, NUP54, PSMD9, CHMP7, ANKRD13A, HEXD, TNK2, USP8, ABHD11, DUSP5, GRM7, RBM20, TMED7, LINC01431, DOLK, VAMP5, GRSF1,
C11orf24, GINS3, RNF149, C2orf69, ATP5PF, MLLT10, ENSG00000230124, LOC102723701, NDUFA2, ENSG00000280607, ERCC6L2, AC004908.2, HIRA, EPCAM, ENSG00000272741, ENSG00000213594, RFXANK, ENSG00000255966, CHP1, TACC1, MIR3143, PSMC6, GCN1, AHNAK, AC026355.3,
STX18-AS1, YRDC, SEC11A, ANXA2, LOC107985532, DDX23, DHRS4L1, FCGR1BP, ZNF721, APPBP2, VAMP2, LINC01962, WDR12, SLC2A1-DT, ZNF587B, PRR12, WDR55, PRORSD1P, RGS1, NEDD4L, CENPS, COX19, ZCCHC7, TRUB2, ALG13,
ENSG00000273674, CRADD, CCNC, LRRTM3, AL121890.3, CTNNA2, MIR4650-1, KCTD6, PRMT5-DT, CCDC126, GNAS, SNHG21, ORC4, PSD4, CYREN, CYTIP, NFIB, AL157762.1, FAM111A, MEX3C, ENSG00000170919, RBM28, ZNF701, EXOC5, CD34,
LINC00933, TRADD, NDC1, ENSG00000279029, GRK4, AL158835.2, ZMYND12, PMF1-BGLAP, HEMK2, ABL2, JOSD1, BCO2, SKIC2, ZFAND3-DT, NCSTN, PGLS, PHF20, ZNF575, SNAP23, ELMO2, RTF2, HOMEZ, AL138762.1, SF3B6, VDAC2,
IL1RAP, ACVR1B, DERL2, ATP13A4, CHMP4B, IFIT5, REXO4, OLMALINC, RBM14, NET1, PFDN2, MCOLN1, CHD2, AC105390.1, STOM, RNF26, HNRNPA1, RPS5, PRDM10, CD93, UBA6, AC019254.2, OGDHL, SSPOP, KMT2B,
BAZ1B, TIA1, MMP15, ZNF106, MARCHF6, CSGALNACT2, HDDC3, TOLLIP, API5, MIEF1, ENSG00000273812, GLYR1, KDM5C, MIR4437, PRRT3, USP28, ENSG00000272410, UQCRH, DGAT2-DT, PRAME-AS, PRECSIT, BNC2, SASH3, NUMA1, ENSG00000244573,
FASTKD5, MIB1, ARF1, SDAD1, ENSG00000233695, ENSG00000259784, LOC100288637, PWP1, USP10, TMEM160, NUDCD3, CHMP4A, DCAF12, SYT8, TSLIG3C, AC005229.4, CCDC83, TMED10, ENSG00000281010, DUSP13B, EFCAB7, TMEM9, ZNF148, TOM1, GGACT,
ENSG00000197099, MATCAP1, GTF2A1, ST3GAL4, RBM7, CAVIN2, ENSG00000269968, ENSG00000272172, EIF2B1, AFF1, DNAJC19, STC2, VIRMA-DT, FAM20B, PDCD6IP, AC133550.3, WDR36, NR1D1, ARGLU1, SDHC, AC025154.1, FIRRE, ZNF396, ENSG00000231513, MIR3154,
ENSG00000265257, MIR584, SLCO4A1, ENSG00000278324, MFF, UBA1, NUFIP2, SLC5A6, HECTD4, PLSCR1, C18orf32, GTF2E1, RPL8, ENSG00000267001, AJUBA, SNX17, FO704657.1, QTRT1, FGD5-AS1, ZSCAN31, RBBP4, LINC01270, KLHL6, SPRY4, TMEM248,
ATPSCKMT, AC099541.1, PNMA8A, HNRNPUL2-BSCL2, CCDC22, LOC124900275, CENPM, EPN2-AS1, TTLL12, MTRFR, EXOSC10, MIR3165, LRIG3, MRPL20-AS1, GIPC2, LINC02900, MRPL48, RPS19, THAP1, STK10, MYO10, RTL10, ITGB1, LOC105379327, CXXC1,
COMMD4, TEX2, AMZ2, RIIAD1, APBB2, WWTR1, LIPA, TULP2, UNC5B-AS1, PFKM, EXOC6B, COMMD2, RPL23, BMF, ACO2, IL4I1, ULK4, RO60, BORCS8, AC233992.3, HTT, CYCS, ENSG00000267174, MIGA2, TIMM10B,
EDC4, DNAJA2-DT, PIERCE1, LRR1, ARSJ, TMEM258, GNG4, SEC23IP, ZNF341-AS1, IGHV3-52, ERLN, ARID1B, LSM11, NANOS3, GAPT, CCPG1, DFFA, NDUFAF3, ATF7IP2, BUD13, CCDC102B, AC110058.1, RBM26, LUZP1, NUS1,
BBC3, CNOT12, BLCAP, ENSG00000273249, TMEM140, ENSG00000133961, ENSG00000249881, REPIN1, BDP1, H3C7, ALDH5A1, IFT81, KRT18P65, PLD1, CYRIB, SHISA5, ASPH, ARFIP2, ENSG00000271099, SUDS3, ENSG00000125695, ENSG00000260213, AGGF1, MIR638, STMN3,
GABPA, H2AZ2-DT, ZNF250, ELAPOR1, RNU4-1, STING1, EFTUD2, PGAM1, RPS29, SERBP1, ZNF365, NPHP3, SHOC2, UBAP2, ABHD17B, AC140725.1, PSMD4, COX6A1, INPP5D, VPS25, SLC2A9, EEF2, CSTF2T, HSPA2, TRDMT1,
ENSG00000282508, ENSG00000266844, DNMT3A, CDK17, ENSG00000145979, BIRC2, MARCHF9, AC133065.1, LINC00926, AARSD1, ADISSP, BUD13-DT, AP001453.2, LRRC59, ENSG00000274655, MBP, MOCS2-DT, SVIL, SSU72, NUDT4, SLC25A26, TMEM63A, ADGRG5, RNASEH1, ANAPC11,
PNPO, RAD9B, RPL34-DT, FLJ33534, CRELD1, ADD3, MALSU1, CTU2, PTPRG, KITLG, RNF139, NEU1, ENSG00000267322, IL2RG, COG4, SMC3, DNAJC25-GNG10, BLMH, SUGCT, CHLSN, AC011840.3, AC019193.2, GATB, DEFB121, SRRM1,
KANK2, SRP72, MRPL22, MMS22L, ZBTB38, BAZ1A-AS1, ENSG00000253445, TARS1, TTC9C, DLGAP4-AS1, ENSG00000232983, KANSL1, DCUN1D5, MTCH2, TLCD1, RNU6-1160P, RANBP3, HSP90AA1, ENSG00000279576, PIP5K1A, SNTG1, RGMB-AS1, CACNA1A, H4C16, STARD10,
RANBP6, ANGPT1, WAS, WDR48, NT5DC3, XRCC4, TBX4, LSM2, CABLES2, MMUT, CENPI, AL512604.3, NFE2L2, SRSF2, ENTREP3, ENSG00000267740, EPRS1, LYPLA2, YWHAE, ENSG00000238279, MIR223HG, AC005972.3, MIR4458HG, STX3, IRAK3,
ZNF524, RNU1-1, SLC28A2-AS1, ZBTB1, TCP11L2, EIF4E, SLC6A6, TCEA1, FASTKD1, TAF1C, RANGAP1, HAUS2, ZDHHC12, APRT, ZNF26, RBPJ, EHBP1, PHB2, ENSG00000256164, GEMIN5, MIR3913-1, TRIM24, H1-2, MCTP1, AC128687.2,
ARID1A, ARID3B, HYPK, MIR200CHG, PCBP2, MYL12A, RNU6-1, FSIP1, KLHL18, MRPL17, LDLRAD4, UBB, NRXN1, C18orf54, KBTBD6-DT, CDK4, BOD1, MIR99AHG, POLR2C, RAG2, VPS13B-DT, SRCAP, ENSG00000255921, SRSF9, MEGF9,
TSNAXIP1, ENSG00000262147, RPS17P6, HAPSTR1, BRCA2, LATS1, SMIM30, PJA2, SLC39A3, ZNF668, MAGOH-DT, FAM219A, ARMCX5-GPRASP2, ENSG00000268061, TECR, C1RL-AS1, SPCS3, WDFY4, NAA38, TTC5, LRCH3, SNORD12C, ASIC3, CYB561A3, TBL1XR1,
TTLL11, BID, PHAX, DCUN1D3, EIF3B, MRPL2, DYSF, ENSG00000280303, CARS2, TBC1D14, LOC105371062, ACY3, MPLKIP, DOK1, LOC124900449, COPS8, EPB41L5, LZTFL1, DCAF6, CFAP263, AP005329.3, PEX3, AC114956.3, CTPS2, ACTMAP,
SPCS2, RPP38, ATXN7L1, RASGRP3, UCK2, HSD17B1-AS1, GIMAP1, MEAK7, TMEM167B, MAX, ZNF554, SH3KBP1, FRK, CASP2, SPINK5, HDDC2, ENSG00000258230, SIVA1, GSK3B-DT, DIP2C, CDKN2C, CACUL1, ITPKB, CHTF8, S100A5,
MAK16, WDR35-DT, FRG1HP, ENSG00000227028, HUNK, ENSG00000239969, ERAS, PAICS, HYCC2, HMOX1, CWC25, EGLN2, HADHB, SNORA16A, RRS1-DT, MDN1, AGTPBP1, MAPK6, ABT1, WDR11-DT, LTC4S, CERS6, ADSL, MYG1, MANSC1,
LMLN, GPRC5A, RBM18, RPL12, ZBED3-AS1, CNKSR1, PPARD, ZC3H11A, RFESD, MIR4432HG, BLTP2, UBN2, TOP3A, ENSG00000205622, USF1, FBXW2, BNIP1, DNAH14, SFT2D1, MINDY2-DT, PRPF39
